# cel-miR-228

Organism: Caenorhabditis elegans
Source: TargetScan Worm 6.2
Method: predicted from conserved seed matches in 3' UTRs; 8mer sites are usually the strongest, then 7mer-m8 and 7mer-A1

Predicted targets with a conserved site (213):
mec-17, ckr-2, nssp-61, Y34B4A.10, decr-1.1, mom-5, sul-3, inx-1, hst-2, nck-1, cutl-13, spv-1, ZC21.9, viln-1, bca-2, nhr-40, K08E4.3, dbt-1, dbd-5, elt-3, txt-19, fln-1, M01A8.1, slc-25A10, hcp-1,
T26C5.2, sel-7, sem-5, F52A8.1, nra-3, gls-1, W01C8.5, arf-6, pcca-1, apa-2, M176.11, pho-12, dab-1, lst-6, T04A8.7, acs-22, mmab-1, F49E11.2, natc-1, hsp-12.1, aaim-1, pccb-1, dbd-8, F27D4.7, T10H10.2,
dbd-15, eps-8, Y55F3AM.5, pxf-1, nfki-1, spc-1, Y62E10A.6, aakg-2, aps-2, T19A5.3, cpg-18, dim-1, tag-273, daf-5, W02F12.2, npr-36, peroxidase, hcp-2, Y54G2A.26, fbf-1, M01H9.5, mce-1, fasciclin, ceh-18, sek-1,
ceh-14, K04F10.7, pygl-1, gclm-1, daf-38, F30H5.3, usp-50, nas-8, unc-9, mtm-5, fasn-1, syg-1, hbl-1, prmn-1, C02D5.2, Y62E10A.13, gcs-1, appg-2, scpl-3, C52G5.2, gly-6, C18B2.2, trpp-9, zip-10, aex-2,
T04F8.2, Y67D8A.1, F26A3.4, cye-1, Y52B11A.8, C06B8.7, glrx-22, unc-75, C05C8.7, cdh-7, acn-1, lipase, mmcm-1, mlt-7, bckd-1B, unc-97, mml-1, grl-16, let-522, T22B7.7, pfn-3, glycosyltransferase, amidase, sup-12, hpd-1,
mam-2, ltd-1, T10F2.2, slc-25A18.1, ceh-34, die-1, tag-343, egl-46, K07C11.7, snx-14, C04A11.1, Y92H12A.2, vps-35, ceh-2, gei-3, ucp-4, F38B7.3, tim-1, ocrl-1, ttx-3, cki-1, cla-1, fkb-4, Hexokinases, ksr-2,
eea-1, daf-12, nac-1, pat-9, asp-3, H18N23.2, ebp-2, lgc-55, mboa-2, Y66D12A.24, M02B1.3, F26E4.3, alh-8, crh-1, abhd-14, Transketolase, wrk-1, mlt-9, ndx-3, F17H10.2, mup-4, tre-1, ttbk-7, R12E2.7, sid-3,
H09F14.1, let-23, famh-136, sdn-1, F29B9.8, gon-1, Y55D5A.1, F09E5.3, acl-9, dkf-2, jamp-1, mmad-1, C08G9.2, cyn-17, tbc-12, cert-1, lron-11, tol-1, glb-33, rbc-2, nhr-35, ags-3, Y53G8B.2, alh-9, tsp-14,
somi-1, egl-44, mig-39, F11A10.5, C06G1.5, ZK899.1, sqv-5, fat-2, F41E6.5, frm-7, ina-1, ret-1, mig-38
